negative regulation of hydrolase activity (GO:0051346)
Caenorhabditis elegans, WormEnrichr library GO Biological Process GeneRIF Predicted zscore

Set type: genes predicted for the term from their co-expression with genes already linked to it

Genes (200):
aap-1, ama-1, ani-1, apc-1, apc-17, apr-1, arid-1, athp-1, athp-2, attf-3, B0511.12, bltp-2, brf-1, C32D5.10, C50B6.3, C50F2.2, capg-1, cbd-1, cbp-1, cbpl-1, chs-1, cip-2A, citk-2, clk-2, cmtr-1,
cnk-1, cpg-1, cyk-4, D1044.6, daf-15, dcap-2, depd-5, dgk-4, dna-2, dock-11, dog-1, drsh-1, efa-6, egl-27, emb-5, F12F6.1, F19B10.5, F23D12.2, F26G1.1, F31F6.1, F31F6.2, F31F6.3, F33E11.3, F41H10.3, F45F2.10,
F54B3.1, F56C9.10, fcd-2, fcho-1, gei-6, gex-3, gla-3, gld-4, gldr-2, glp-1, gls-1, gon-4, gsox-1, hcp-1, hcp-6, him-1, hmp-2, hrde-1, hrpu-1, hsr-9, icp-1, ing-3, inpp-4B, ints-2, isw-1,
jmjd-2, K09E3.7, K12D12.5, kin-4, klp-19, lat-1, lem-3, let-363, let-526, let-711, let-765, lex-1, lin-13, lin-36, lin-49, M106.2, maco-1, mask-1, mat-1, mcd-1, mcm-2, meg-2, mel-28, mes-1, mes-4,
met-2, mex-1, mip-2, mrck-1, mre-11, mrp-4, mtm-3, nefr-1, nfi-1, nmy-2, noca-1, nos-1, npp-10, npp-14, npp-21, npp-3, npp-6, npp-7, npp-8, npp-9, orc-1, par-3, par-4, phf-10, picc-1,
pig-1, pis-1, pold-1, pole-1, ppm-1.D, pqe-1, pqn-20, pqn-59, pqn-87, prp-8, ptc-1, pup-2, rbm-26, rcor-1, rict-1, rig-4, rin-1, rrf-3, rsa-2, sas-1, scc-1, scc-3, sel-5, set-14, set-16,
sin-3, sinh-1, smc-3, smc-4, smc-6, snpc-4, snrp-200, spr-5, sqv-5, srgp-1, ssl-1, sumv-1, sup-17, sur-2, swsn-7, T11G6.5, T24B8.7, taf-2, tam-1, tbc-2, tbc-9, tbck-1, tim-1, tlk-1, tmem-131,
top-2, tra-2, trcs-2, tres-1, trr-1, ubr-5, unc-40, unc-71, usp-48, vab-1, W04A8.6, wdr-5.3, wee-1.3, wnk-1, xpc-1, xpf-1, xpo-1, Y48G1C.8, Y50D7A.8, Y56A3A.16, Y77E11A.7, ZK688.5, znf-236, ztf-20, zyg-9
